microRNA set: CNR1
Species: Homo sapiens
Database: miEAA, miRTarBase mature

microRNAs (1):
- hsa-miR-494-3p
